# negative regulation of interleukin-6-mediated signaling pathway

Organism: Rattus norvegicus
Source: Gene Ontology annotations
Aspect: biological process
Evidence codes: ISO sequence orthology; ISS sequence or structural similarity

Any process that decreases the rate, frequency or extent of an interleukin-6-mediated signaling pathway.

Genes annotated directly (2):
- Mir125a (microRNA 125a): acts upstream of or within, ISO
- Ptpn2 (protein tyrosine phosphatase, non-receptor type 2): involved in, ISS; ISO

Genes annotated directly: involved in, ISO (11):
- Mirlet7a1 (microRNA let-7a-1)
- Mirlet7a-2 (microRNA let-7a-2)
- Mir26a1 (microRNA 26a-1)
- Il6st (interleukin 6 cytokine family signal transducer)
- Mir99a (microRNA 99a)
- Mir125b1 (microRNA 125b-1)
- Mir98 (microRNA 98)
- Mir146a (microRNA 146a)
- Mirlet7c-1 (microRNA let-7c)
- Mirlet7c-2 (microRNA let-7a-3)
- Mir125b2 (microRNA 125b-2)

Identifier: GO:0070104
Synonyms: negative regulation of IL-6-mediated signaling pathway; negative regulation of interleukin-6-mediated signalling pathway
Parent terms: is a negative regulation of cytokine-mediated signaling pathway; is a regulation of interleukin-6-mediated signaling pathway
Regulates: negatively regulates interleukin-6-mediated signaling pathway
